Organism: Homo sapiens
Source: Enrichr library Rummagene transcription factors
Set type: gene sets mined from supplementary tables of open-access papers
Resource: https://rummagene.com/

Genes (895):
ABCE1, ABHD12, ABI3, ABRACL, ACADM, ACAT2, ACKR4, ACSL3, ACSS2, ACTR2, ACTR3, ACTR8, ACVR1, ADH1A, ADH1B, ADH1C, ADH7, ADIPOQ, AFF1, AGGF1, AGT, AIG1, AK3, AKAP12, AKR1A1,
AKR1B1, AKR7A2, AKR7A3, AKR7L, ALAS1, ALDH3B1, ALDH5A1, ALKBH8, AMOTL2, ANK3, ANKRD10, ANKRD46, ANTXR1, ANXA2, ANXA2P2, ANXA3, APEX1, APIP, APLN, APOD, APOL6, AQP1, AQP5, AREL1, ARF5,
ARF6, ARHGAP23, ARHGDIB, ARL16, ARL2, ARMCX2, ARMCX3, ARPC5L, ARPP19, ARPP21, ARRDC5, ASB17, ASPA, ASPSCR1, ATP10A, ATP1B1, ATP1B3, ATP2A2, ATP5F1B, ATP5MJ, ATP5MK, ATRAID, B2M, B3GALT4, B3GNT2,
BABAM2, BANF1, BASP1, BCAT1, BCL7B, BCL7C, BCR, BEX3, BICC1, BLOC1S2, BPHL, BSG, BTN1A1, C1D, C1GALT1C1, C1R, C1S, CA13, CA9, CACNA1G, CALML4, CAPN9, CARNS1, CASP6, CATSPERG,
CBFB, CBR4, CBX7, CBX8, CCAR1, CCDC124, CCDC28B, CCDC47, CCDC71L, CCDC80, CCL5, CCN5, CCNG1, CCT3, CD200, CD2BP2, CD302, CD34, CD44, CD63, CD80, CD9, CDC16, CDC25C, CDC42EP2,
CDH11, CDKAL1, CDX2, CEBPA, CEBPD, CEBPZ, CEMIP, CENPV, CFL2, CGREF1, CH25H, CHCHD3, CHD3, CHRD, CHRDL1, CHST1, CHUK, CIB1, CILP2, CISD2, CKS1B, CLCN4, CLDN1, CLDN8, CLDND1,
CLEC3B, CLMP, CMTM3, CMTM6, CNBP, CNMD, CNPY2, COL11A1, COL15A1, COL16A1, COL18A1, COL24A1, COL4A1, COL4A2, COL5A3, COLEC12, COMMD1, COP1, COPG1, COX18, COX4I1, COX6A1, COX7A2, COX7A2P2, CP,
CPQ, CRABP2, CREB3L1, CREBZF, CRIM1, CRLF3, CRYBG1, CRYZ, CSN3, CSNK1G1, CSPG5, CSRP2, CST3, CST6, CTSD, CTSH, CTSL, CTSV, CUTA, CUX2, CXCL12, CXXC5, CYB5A, CYP1B1, CYRIB,
CYTH1, CYTH3, DAPK2, DBI, DBNDD2, DCAF7, DCLRE1B, DCN, DDB2, DDX19A, DDX27, DDX51, DHCR7, DHRS3, DIO2, DIPK1A, DKK2, DMAC1, DMAC2L, DMP1, DNAJA1, DNAJC10, DNAJC4, DOK1, DPAGT1,
DPH1, DPP7, DPPA4, DPYSL2, DRAP1, DROSHA, DUOXA1, DUSP28, DYNLRB1, DYSF, ECHDC3, ECM1, ECRG4, EEF1E1, EHD3, EIF1AX, EIF1AY, EIF3H, EIF4A2, EIF4G2, ELOVL2, ELOVL7, EMC10, EMD, ENAH,
ENPP2, EPDR1, EPPIN, EPPIN-WFDC6, ESD, EXOSC1, EXOSC6, F13A1, F3, F7, FAH, FAM216A, FAM3C, FAM43A, FAM78B, FANCL, FARP1, FBLN5, FBLN7, FBXL15, FBXL6, FBXO33, FBXO6, FCF1, FCGRT,
FDPS, FDXR, FGF1, FGF18, FIS1, FJX1, FKBP1B, FKBP4, FKBP7, FLNB, FLT1, FMOD, FNBP1, FOSL2, FOXP4, FRMD6, FUCA1, FXYD1, FYRD1, GABARAP, GADD45B, GADD45G, GANC, GAS6, GATAD2A,
GATM, GBE1, GCAT, GCLM, GDE1, GEM, GGA2, GGACT, GGT5, GHRH, GJA1, GK2, GLUL, GNAO1, GNG2, GOLM1, GOSR2, GPA33, GPC1, GPER1, GPM6B, GPNMB, GPX4, GRAMD2B, GREM1,
GRHPR, GSTM3, GSTO1, GTPBP3, H1-2, HABP4, HACD2, HADHB, HAS2, HDAC11, HDAC5, HDDC3, HDGF, HES6, HEXA, HEXIM1, HFE, HIGD1A, HINT1, HIPK1, HLX, HNRNPA0, HNRNPD, HNRNPF, HNRNPH1,
HOGA1, HOMER3, HSD11B1, HSD17B8, HSPA8, HSPB2, HTRA1, HVCN1, HYCC1, HYPK, ICA1L, ICAM5, ID1, ID2, ID3, IDH2, IFT122, IGDCC4, IGF1R, IGF2, IGFBP5, IGFBP6, IKZF5, IL11RA, IL17RD,
IL33, IL33R, IL34, ING2, INO80B, INTS13, IQGAP1, IRAK1, IRF3, ISCU, ISG15, ISLR, ITGA5, ITGA6, ITGB5, ITGBL1, ITM2B, ITM2C, ITPK1, ITPR2, IZUMO4, JMJD7, KCMF1, KCNK2, KCNMA1,
KCTD2, KDM1A, KIF1C, KIF21A, KIFC3, KITLG, KLF15, KLHL30, KLHL5, KPNB1, KTI12, LAPTM4B, LBH, LCA5, LDHD, LINS1, LITAF, LMNB1, LMO4, LRCH4, LRPAP1, LRRC59, LSM3, LSP1, LTA4H,
LTBP1, LTBP2, LTBP3, LTBP4, LTO1, LXN, LYN, LYRM1, LZTR1, LZTS2, MACROD1, MAFG, MAGIX, MAGT1, MAL, MANBA, MANF, MAP1LC3B, MAP1LC3B2, MAP4K4, MAP7D1, MARCHF2, MAST4, MAT2A, MATN2,
MCEE, MCUB, MDP1, ME3, MED21, MEGF10, MERTK, METTL26, METTL9, MFAP5, MFGE8, MGLL, MIF, MINPP1, MIPEP, MMD, MMP13, MMP14, MMP2, MOSPD1, MPHOSPH6, MPV17, MRC2, MRGPRF, MRPL34,
MRPL40, MRPL46, MRPL51, MSMO1, MTARC2, MTCL1, MUSTN1, MYLIP, NADK, NAGA, NAGLU, NDUFA12, NDUFA5, NDUFAF2, NDUFB8, NDUFS2, NEDD1, NEIL1, NEK7, NEK8, NEMF, NENF, NEU1, NFKBIB, NGF,
NIFK, NINJ1, NIPAL1, NKAIN1, NME1-NME2, NME2, NME2P1, NME3, NOC2L, NOP10, NOP58, NOTCH1, NPDC1, NPR3, NRAP, NREP, NRIP1, NSDHL, NSMF, NT5C, NT5E, NUCB1, NUDT19, NUDT8, NUFIP1,
OARD1, OAZ2, OCIAD2, ODC1, OLFM1, OMD, OPN4, ORC6, ORMDL3, OSMR, OSTC, OSTF1, OXLD1, P2RX4, P2RX5, P3H3, PAK1, PAPPA, PARP8, PCBD2, PCGF2, PCGF6, PCSK2, PCYT2, PDCD10,
PDGFRA, PDIA6, PELO, PEX7, PF4, PF4V1, PGAM5, PGGHG, PHLDA1, PHOSPHO2, PIGY, PIK3R2, PINK1, PIP4K2C, PKD1, PKIG, PKP2, PLA2G7, PLAA, PLAT, PLEKHA2, PLEKHF1, PLEKHO1, PLK2, PLOD1,
PLPP3, PLS3, PLVAP, PLXDC1, PLXNA1, PLXNA2, PLXND1, PMEPA1, PMP22, PNN, PNP, POLG, POLR1B, POLR2K, POP1, PORCN, POU6F1, PPFIBP2, PPIB, PPID, PPP1R11, PPP1R35, PRDM16, PRDM4, PRKCI,
PRKD3, PRKN, PRMT1, PROS1, PRPS1, PRPSAP1, PRSS23, PSAP, PSAPL1, PSAT1, PSIP1, PSMB2, PSMB5, PSMD9, PTBP3, PTGES3, PUF60, PURB, QDPR, R3HDM2, RAB11A, RAB12, RAB31, RAB3IL1, RABAC1,
RABL3, RAD21, RAD9A, RALA, RALB, RALGPS2, RAMP1, RANBP1, RASA1, RASL11B, RASSF2, RBCK1, RBM10, RBMS2, RBPJ, RCN3, RCOR2, RDH14, REEP4, RELB, RESF1, RETREG1, RFTN2, RGS2, RHOD,
RHOJ, RIN2, RLIM, RMDN1, RND2, RNF11, RNF112, RNF145, RNF157, RNF215, RNF26, RPF1, RPL13A, RPL22, RPL26, RPL26L1, RPL8, RPS12, RPS19, RPS7, RPS8, RSPO1, RSRC1, RTCB, RTL8A,
RTL8B, RTL8C, RTN3, RTN4R, RTP4, RUNX1T1, RYK, S1PR2, SAG, SAP30, SCAMP1, SCARB1, SCG2, SCML4, SCN4A, SCUBE2, SDC2, SDC4, SDF4, SEC63, SEH1L, SELENBP1, SELENOM, SELENOP, SELENOS,
SEMA3B, SEPTIN9, SERINC3, SERPINB1, SERPINF1, SESN3, SETD3, SF3B3, SFRP2, SFXN1, SH3BP1, SH3GLB2, SH3PXD2A, SIK3, SIX1, SIX4, SLC10A3, SLC14A1, SLC16A9, SLC19A2, SLC22A1, SLC25A23, SLC25A35, SLC25A45, SLC25A46,
SLC26A2, SLC29A1, SLC2A8, SLC37A2, SLC38A10, SLC44A1, SLC48A1, SLC6A6, SLC7A2, SLPI, SMAD6, SMARCC2, SMARCE1, SMIM14, SMOC2, SMOX, SMS, SNAPIN, SNRNP35, SNRNP48, SNRPA1, SNX16, SNX21, SNX5, SOAT1,
SOCS2, SOCS3, SOD3, SORD, SOX11, SOX4, SPARC, SPATA18, SPATA24, SPATS1, SPCS2, SPP1, SPRY1, SQLE, SREBF1, SRP14, SRSF2, ST3GAL2, ST3GAL5, ST6GALNAC4, STARD7, STAT3, STEAP1, STEAP1B, STEAP2,
STEAP3, STIL, STK17B, STK39, STRN4, STX17, SWAP70, SYNC, SYNCRIP, SYNGR2, SYNJ2BP, TAF1D, TATDN3, TAX1BP1, TBX15, TCEA1, TCN2, TCP1, TENM4, TENT2, TERF1, TEX10, TEX14, TEX44, TGFB1,
TGFB1I1, TGFB2, THUMPD2, TIAL1, TIMP1, TLCD1, TLCD3B, TM2D2, TM9SF3, TMBIM4, TMCO4, TMEM106B, TMEM128, TMEM134, TMEM140, TMEM143, TMEM150A, TMEM158, TMEM168, TMEM218, TMEM37, TMEM42, TMEM86A, TMX2, TNFRSF11B,
TNFRSF12A, TNFRSF19, TNIP1, TNKS2, TNNC1, TNNT1, TNS1, TOP1, TP53, TP53INP2, TPI1, TPRG1L, TPST1, TPST2, TRANK1, TRPC5, TSC2, TSC22D2, TSPAN13, TSPAN3, TSPAN4, TTC19, TTC39B, TVP23B, TVP23C,
TVP23C-CDRT4, TWSG1, TXN, TXNDC15, TXNIP, TXNRD2, UBE2I, UBN2, UBXN2A, UCK2, UGDH, UQCC2, URGCP, USB1, USE1, USP48, UTP20, VASN, VDAC1, VIRMA, VKORC1, VPS25, VPS36, VSTM5, VWA1,
VWA5A, VWA7, WDR43, WHR1, WHRN, WWTR1, XPC, XPO1, XRN2, ZBTB7C, ZFAND5, ZHX3, ZMAT3, ZMYM3, ZNF112, ZNF219, ZNF326, ZNF423, ZNF503, ZNF740

Set: PMC6319725-pone.0204197.s006.xlsx-Table S2-S2 TABLE - Operon Expression And SOM Clustering Data For Gene Set Identified By ANOVA P 0 005 1005 Genes FDR 8 8 GRHL3
Study: PMC6319725
